Organism: Homo sapiens
Source: GenCC gene-disease validity submissions

Genes (2):
- RAB33B (RAB33B, member RAS oncogene family): supportive (autosomal recessive, Orphanet) PMID:22652534
- DYM (dymeclin): supportive (autosomal recessive, Orphanet) PMID:12491225 PMID:15464420

Disease: Smith-McCort dysplasia
Identifier: MONDO:0015799
